ROHHAD syndrome
Homo sapiens, DisGeNET, all sources

UMLS: C4053506
Class: Disease or Syndrome

Score below 0.1, mostly text-mined (6):
- ADCYAP1 (adenylate cyclase activating polypeptide 1)
- BDNF (brain derived neurotrophic factor)
- HCRT (hypocretin neuropeptide precursor)
- HCRTR2 (hypocretin receptor 2)
- HTR1A (5-hydroxytryptamine receptor 1A)
- RAI1 (retinoic acid induced 1)
